immunodeficiency 70
Homo sapiens, Rat Genome Database disease ontology annotations

A combined T cell and B cell immunodeficiency characterized by decreased CD4+ T cells, decreased CD19+ B cells, recurrent bacterial infections, and severe cutaneous warts on the hands, feet, and face that has material basis in heterozygous mutation in the IVNS1ABP gene on chromosome 1q25.3.

Identifier: DOID:0112005
Synonyms: IMD70
Parent terms: is a autosomal dominant disease; is a combined T cell and B cell immunodeficiency
Evidence codes: IAGP association of genotype and phenotype

Genes annotated directly (1):
- IVNS1ABP (influenza virus NS1A binding protein): IAGP from ClinVar; IAGP from OMIM; IAGP from ClinVar PMID:25741868
